histone methyltransferase complex
Dictyostelium discoideum, Gene Ontology annotations

A multimeric complex that is able to catalyze the addition of methyl groups to histone proteins.

Identifier: GO:0035097
Parent terms: is a methyltransferase complex; is a nuclear protein-containing complex; part of nucleoplasm
Child terms with annotated genes: MLL1/2 complex (1); Set1C/COMPASS complex (7)
Aspect: cellular component
Evidence codes: IBA biological aspect of ancestor; IEA electronic annotation; ISS sequence or structural similarity

Genes annotated directly (4):
- DDB_G0268280 (hypothetical protein): part of, IBA
- DDB_G0269826 (hypothetical protein): part of, IBA
- DDB_G0279347 (hypothetical protein): part of, IBA
- wdr5 (WD40 repeat-containing protein): part of, ISS; IEA

Further genes annotated to more specific terms (7):
- set1 (SET domain-containing protein)
- DDB_G0280119 (hypothetical protein)
- DDB_G0271754 (hypothetical protein)
- DDB_G0271606 (hypothetical protein)
- rbbE (WD-40 repeat-containing protein)
- gflC (PHD zinc finger-containing protein)
- DDB_G0278945 (hypothetical protein)
